Organism: Homo sapiens
Source: Human Phenotype Ontology gene annotations (part 1 of 2)

Genes with this phenotype in their diseases (313):
- BICD2: autosomal dominant childhood-onset proximal spinal muscular atrophy with contractures (OMIM:615290, 5/18)
- IBA57: hereditary spastic paraplegia 74 (OMIM:616451); Autosomal recessive spastic paraplegia type 74 (ORPHA:468661, occasional)
- COX18: Charcot-Marie-tooth disease axonal type 2MM (OMIM:621488, 1/8)
- DTYMK (deoxythymidylate kinase): neurodegeneration, childhood-onset, with progressive microcephaly (OMIM:619847, 1/2)
- ERLIN1: hereditary spastic paraplegia 62 (OMIM:615681, 6/7)
- SHMT2: neurodevelopmental disorder with cardiomyopathy, spasticity, and brain abnormalities (OMIM:619121, 2/5)
- NEFL: Charcot-Marie-Tooth disease dominant intermediate G (OMIM:617882)
- ANG: Amyotrophic lateral sclerosis (ORPHA:803, frequent)
- LMNB1: Adult-onset autosomal dominant leukodystrophy (ORPHA:99027, frequent)
- TWNK: mitochondrial DNA depletion syndrome 7 (hepatocerebral type) (OMIM:271245, 1/2); sensory ataxic neuropathy, dysarthria, and ophthalmoparesis (OMIM:607459, 1/7)
- GLE1 (GLE1 RNA export mediator): Amyotrophic lateral sclerosis (ORPHA:803, frequent)
- TRMT5: combined oxidative phosphorylation defect type 26 (OMIM:616539, 1/2)
- SLC39A14: hypermanganesemia with dystonia 2 (OMIM:617013, 1/9); Dystonia-parkinsonism-hypermanganesemia syndrome (ORPHA:521406, frequent)
- STUB1: spinocerebellar ataxia 48 (OMIM:618093, 1/9); autosomal recessive spinocerebellar ataxia 16 (OMIM:615768, 3/6)
- RNF170 (ring finger protein 170): spastic paraplegia 85, autosomal recessive (OMIM:619686, 8/9)
- RNU2-2: developmental and epileptic encephalopathy 119 (OMIM:621304, 1/1)
- LARGE1: muscular dystrophy-dystroglycanopathy type B6 (OMIM:608840, 1/1)
- TARDBP: Frontotemporal dementia with motor neuron disease (ORPHA:275872, occasional); Amyotrophic lateral sclerosis (ORPHA:803, frequent); amyotrophic lateral sclerosis type 10 (OMIM:612069)
- EARS2 (glutamyl-tRNA synthetase 2, mitochondrial): leukoencephalopathy-thalamus and brainstem anomalies-high lactate syndrome (OMIM:614924, 4/12)
- SLC19A3: biotin-responsive basal ganglia disease (OMIM:607483, 5/10)
- ADPRS: neurodegeneration, childhood-onset, stress-induced, with variable ataxia and seizures (OMIM:618170, 1/12)
- TREM2: polycystic lipomembranous osteodysplasia with sclerosing leukoencephalopathy 2 (OMIM:618193); Amyotrophic lateral sclerosis (ORPHA:803, frequent); polycystic lipomembranous osteodysplasia with sclerosing leukoencephalopathy 1 (OMIM:221770)
- ABHD12: PHARC syndrome (OMIM:612674, 10/19)
- NUBPL: mitochondrial complex I deficiency, nuclear type 21 (OMIM:618242)
- PDYN: Spinocerebellar ataxia type 23 (ORPHA:101108, frequent); spinocerebellar ataxia type 23 (OMIM:610245, 2/5)
- PIGA: NEURODEVELOPMENTAL DISORDER WITH EPILEPSY AND HEMOCHROMATOSIS (OMIM:301072, 2/6); multiple congenital anomalies-hypotonia-seizures syndrome 2 (OMIM:300868, 1/1)
- SLC33A1 (solute carrier family 33 member 1): Autosomal dominant spastic paraplegia type 42 (ORPHA:171863, very frequent); hereditary spastic paraplegia 42 (OMIM:612539)
- ALDH3A2: Sjögren-Larsson syndrome (ORPHA:816, very rare)
- RTN2: neuronopathy, distal hereditary motor, autosomal recessive 11, with spasticity (OMIM:620854, 13/13); hereditary spastic paraplegia 12 (OMIM:604805, 25/30); Autosomal dominant spastic paraplegia type 12 (ORPHA:100993, frequent)
- PSAP: Metachromatic leukodystrophy, adult form (ORPHA:309271, occasional); Metachromatic leukodystrophy, juvenile form (ORPHA:309263, occasional); combined PSAP deficiency (OMIM:611721); 2 more
- FIG4: Amyotrophic lateral sclerosis (ORPHA:803, frequent)
- SLC2A3: Huntington disease (ORPHA:399, occasional)
- NEK1: Amyotrophic lateral sclerosis (ORPHA:803, frequent)
- MCCC1: 3-methylcrotonyl-CoA carboxylase 1 deficiency (OMIM:210200, 1/1)
- SNX14 (sorting nexin 14): Intellectual disability-coarse face-macrocephaly-cerebellar hypotrophy syndrome (ORPHA:397709, occasional); autosomal recessive spinocerebellar ataxia 20 (OMIM:616354)
- DDC: Aromatic L-amino acid decarboxylase deficiency (ORPHA:35708, occasional); aromatic L-amino acid decarboxylase deficiency (OMIM:608643)
- NOP56: spinocerebellar ataxia type 36 (OMIM:614153); Spinocerebellar ataxia type 36 (ORPHA:276198, frequent)
- FBXL4: mitochondrial DNA depletion syndrome 13 (OMIM:615471, 1/1)
- GTPBP1: neurodevelopmental disorder with characteristic facial and ectodermal features and tetraparesis 1 (OMIM:620888, 1/2)
- MECP2: X-linked intellectual disability-psychosis-macroorchidism syndrome (OMIM:300055)
- EIF2S3: MEHMO syndrome (OMIM:300148)
- VAPB: Amyotrophic lateral sclerosis (ORPHA:803, frequent)
- CHMP2B: frontotemporal dementia and/or amyotrophic lateral sclerosis 7 (OMIM:600795); Amyotrophic lateral sclerosis (ORPHA:803, frequent)
- COL4A1: brain small vessel disease 1 with or without ocular anomalies (OMIM:175780, 1/10)
- TBC1D20: Warburg micro syndrome 4 (OMIM:615663, 2/7)
- HADHB: Mitochondrial trifunctional protein deficiency (ORPHA:746, occasional)
- CAV1: partial lipodystrophy, congenital cataracts, and neurodegeneration syndrome (OMIM:606721, 1/3)
- DDHD2: hereditary spastic paraplegia 54 (OMIM:615033)
- NFASC: neurodevelopmental disorder with central and peripheral motor dysfunction (OMIM:618356)
- CCNF: Amyotrophic lateral sclerosis (ORPHA:803, frequent)
- GRIA3: X-linked intellectual disability due to GRIA3 mutations (ORPHA:364028, occasional)
- CTDP1: congenital cataracts-facial dysmorphism-neuropathy syndrome (OMIM:604168)
- NDUFS1: mitochondrial complex I deficiency, nuclear type 5 (OMIM:618226)
- KPNA3: spastic paraplegia 88, autosomal dominant (OMIM:620106, 2/2); Autosomal dominant spastic paraplegia type 37 (ORPHA:171612, frequent)
- TMEM63C: spastic paraplegia 87, autosomal recessive (OMIM:619966, 5/5)
- MTTP: Abetalipoproteinemia (ORPHA:14, occasional)
- HTRA1: cerebral arteriopathy, autosomal recessive, with subcortical infarcts and leukoencephalopathy 2 (OMIM:600142)
- KCNA1: episodic ataxia type 1 (OMIM:160120)
- ABHD16A (abhydrolase domain containing 16A, phospholipase): spastic paraplegia 86, autosomal recessive (OMIM:619735, 2/3)
- DKK1: Arnold-Chiari malformation type I (ORPHA:268882, occasional)
- GBA2: Autosomal recessive spastic paraplegia type 46 (ORPHA:320391, very frequent); hereditary spastic paraplegia 46 (OMIM:614409, 5/5); Autosomal recessive cerebellar ataxia with late-onset spasticity (ORPHA:352641, very frequent)
- CAMSAP1: cortical dysplasia, complex, with other brain malformations 12 (OMIM:620316, 2/3)
- REEP2: spastic paraplegia 72b, autosomal recessive (OMIM:620606, 4/4); hereditary spastic paraplegia 72 (OMIM:615625, 13/13)
- ERBB4: Amyotrophic lateral sclerosis (ORPHA:803, frequent)
- TOR1A: early-onset generalized limb-onset dystonia (OMIM:128100, 1/1)
- TUBA4A: spastic ataxia 11, autosomal dominant (OMIM:621226, 18/24)
- PLAA: neurodevelopmental disorder with progressive microcephaly, spasticity, and brain anomalies (OMIM:617527, 5/7)
- PYCR2: leukodystrophy, hypomyelinating, 10 (OMIM:616420)
- COX20: mitochondrial complex IV deficiency, nuclear type 11 (OMIM:619054, 1/2)
- ARSA: Metachromatic leukodystrophy, adult form (ORPHA:309271, occasional); Metachromatic leukodystrophy, juvenile form (ORPHA:309263, occasional); metachromatic leukodystrophy, juvenile form (OMIM:250100); 1 more
- CCT5: Mutilating hereditary sensory neuropathy with spastic paraplegia (ORPHA:139578, frequent); hereditary sensory and autonomic neuropathy with spastic paraplegia (OMIM:256840, 4/4)
- TAF2: microcephaly-thin corpus callosum-intellectual disability syndrome (OMIM:615599, 1/4); Microcephaly-thin corpus callosum-intellectual disability syndrome (ORPHA:397951, frequent)
- DLAT (dihydrolipoamide S-acetyltransferase): Pyruvate dehydrogenase E2 deficiency (ORPHA:79244, frequent)
- COQ2: multiple system atrophy (OMIM:146500)
- TBK1: Frontotemporal dementia with motor neuron disease (ORPHA:275872, occasional); Amyotrophic lateral sclerosis (ORPHA:803, frequent)
- UBQLN2: Amyotrophic lateral sclerosis (ORPHA:803, frequent)
- NT5C2: Autosomal recessive spastic paraplegia type 45 (ORPHA:320396, very frequent); hereditary spastic paraplegia 45 (OMIM:613162, 10/10)
- SDHB: Isolated succinate-CoQ reductase deficiency (ORPHA:3208, frequent)
- AP4S1: hereditary spastic paraplegia 52 (OMIM:614067); Severe intellectual disability and progressive spastic paraplegia (ORPHA:280763, frequent)
- INPP4A: neurodevelopmental disorder with growth impairment, quadriparesis, and poor or absent speech (OMIM:621354, 7/16)
- DNMT1: Autosomal dominant cerebellar ataxia-deafness-narcolepsy syndrome (ORPHA:314404, occasional)
- KIF1A: hereditary spastic paraplegia 30B (OMIM:620607, 14/14); Autosomal spastic paraplegia type 30 (ORPHA:101010, very frequent); spastic paraplegia 30A, autosomal dominant (OMIM:610357); 1 more
- SETX: amyotrophic lateral sclerosis type 4 (OMIM:602433); Spinocerebellar ataxia with axonal neuropathy type 2 (ORPHA:64753, occasional); Amyotrophic lateral sclerosis type 4 (ORPHA:357043, frequent)
- GTPBP2 (GTP binding protein 2): Jaberi-Elahi syndrome (OMIM:617988, 8/10)
- NR4A2: Autosomal dominant dopa-responsive dystonia (ORPHA:98808, frequent)
- EIF2AK2: dystonia 33 (OMIM:619687, 3/12)
- UGDH: developmental and epileptic encephalopathy, 84 (OMIM:618792, 2/30)
- TMEM63A (transmembrane protein 63A): leukodystrophy, hypomyelinating, 19, transient infantile (OMIM:618688, 1/4)
- MFN2: Charcot-Marie-Tooth disease type 2A2 (OMIM:609260); Autosomal dominant Charcot-Marie-Tooth disease type 2A2 (ORPHA:99947, occasional)
- DSTYK: hereditary spastic paraplegia 23 (OMIM:270750, 4/4)
- ZFHX3 (zinc finger homeobox 3): spinocerebellar ataxia type 4 (OMIM:600223)
- CFAP410: Amyotrophic lateral sclerosis (ORPHA:803, frequent)
- PIK3R5: Spinocerebellar ataxia with axonal neuropathy type 2 (ORPHA:64753, occasional)
- LETM1: neurodegeneration, childhood-onset, with multisystem involvement due to mitochondrial dysfunction (OMIM:620089, 4/9)
- AIFM1 (apoptosis inducing factor mitochondria associated 1): spondyloepimetaphyseal dysplasia, Bieganski type (OMIM:300232, 2/4); Leukoencephalopathy-spondyloepimetaphyseal dysplasia syndrome (ORPHA:83629, frequent)
- SACS: Charlevoix-Saguenay spastic ataxia (OMIM:270550); Autosomal recessive spastic ataxia of Charlevoix-Saguenay (ORPHA:98, frequent)
- SLC9A7: intellectual developmental disorder, X-linked 108 (OMIM:301024, 1/5)
- DEGS1: leukodystrophy, hypomyelinating, 18 (OMIM:618404)
- ZFYVE26: hereditary spastic paraplegia 15 (OMIM:270700); Kjellin syndrome (ORPHA:100996, frequent)
- ATL1: hereditary spastic paraplegia 3A (OMIM:182600); Autosomal dominant spastic paraplegia type 3 (ORPHA:100984, very frequent)
- TH: Autosomal recessive dopa-responsive dystonia (ORPHA:101150, frequent)
- AP4M1: hereditary spastic paraplegia 50 (OMIM:612936, 4/4); Severe intellectual disability and progressive spastic paraplegia (ORPHA:280763, frequent)
- MATR3: Amyotrophic lateral sclerosis (ORPHA:803, frequent)
- SPAST: hereditary spastic paraplegia 4 (OMIM:182601); Autosomal dominant spastic paraplegia type 4 (ORPHA:100985, frequent)
- PANK2: pantothenate kinase-associated neurodegeneration (OMIM:234200, 13/52)
- TIMM8A: Mohr-Tranebjaerg syndrome (ORPHA:52368, frequent)
- PLA2G6: neurodegeneration with brain iron accumulation 2B (OMIM:610217)
- ELFN1: Dursun-Ozgul neurodevelopmental syndrome (OMIM:621344, 2/2)
- RAB3A: Spinocerebellar ataxia 52 (OMIM:621535, 2/14)
- KCNA4: microcephaly, cataracts, impaired intellectual development, and dystonia with abnormal striatum (OMIM:618284, 4/4)
- ARHGAP19: Charcot-Marie-Tooth disease type 2KK (OMIM:621466, 1/2)
- TTC19: mitochondrial complex III deficiency nuclear type 2 (OMIM:615157, 1/4)
- FBXO7: Parkinsonian-pyramidal syndrome (ORPHA:171695, frequent)
- SLC44A1: neurodegeneration, childhood-onset, with ataxia, tremor, optic atrophy, and cognitive decline (OMIM:618868, 3/5)
- ERLIN2: spastic paraplegia 18a, autosomal dominant (OMIM:620512, 2/5); Autosomal spastic paraplegia type 18 (ORPHA:209951, frequent); spastic paraplegia 18b, autosomal recessive (OMIM:611225, 2/2)
- BSCL2: neuronopathy, distal hereditary motor, type 5C (OMIM:619112, 3/3); hereditary spastic paraplegia 17 (OMIM:270685, 1/1); Autosomal dominant spastic paraplegia type 17 (ORPHA:100998, frequent)
- UGGT1: Congenital disorder of glycosylation, type IICC (OMIM:621381, 3/6)
- MAG: hereditary spastic paraplegia 75 (OMIM:616680, 5/5); Autosomal recessive spastic paraplegia type 75 (ORPHA:459056, very frequent)
- PTRHD1: neurodevelopmental disorder with early-onset parkinsonism and behavioral abnormalities (OMIM:620747, 3/4)
- MT-TE: Myopathy and diabetes mellitus (ORPHA:2596, frequent)
- SPG7: Spastic paraplegia type 7 (ORPHA:99013, frequent); hereditary spastic paraplegia 7 (OMIM:607259, 22/42); Primary lateral sclerosis (ORPHA:35689, very frequent)
- EPG5: neurodevelopmental disorder with parkinsonism or other movement abnormalities (OMIM:621506, 3/10)
- PNPT1: Spinocerebellar ataxia type 25 (ORPHA:101111, frequent); spinocerebellar ataxia type 25 (OMIM:608703, 3/10)
- TYROBP: polycystic lipomembranous osteodysplasia with sclerosing leukoencephalopathy 1 (OMIM:221770)
- ANO10: autosomal recessive spinocerebellar ataxia 10 (OMIM:613728, 2/8)
- FXN: Friedreich ataxia 1 (OMIM:229300); Friedreich ataxia 2 (OMIM:601992); Friedreich ataxia (ORPHA:95, very frequent)
- TSEN54: Pontocerebellar hypoplasia type 2 (ORPHA:2524, occasional)
- PET117: mitochondrial complex IV deficiency, nuclear type 19 (OMIM:619063, 2/2)
- CACNA1A: Spinocerebellar ataxia type 6 (ORPHA:98758, frequent)
- PCYT2: spastic paraplegia 82, autosomal recessive (OMIM:618770, 5/5)
- FGF13: developmental and epileptic encephalopathy, 90 (OMIM:301058, 1/7)
- CYP2U1: hereditary spastic paraplegia 56 (OMIM:615030, 7/7); Autosomal recessive spastic paraplegia type 56 (ORPHA:320411, very frequent)
- RFC1: Cerebellar ataxia with neuropathy and bilateral vestibular areflexia syndrome (ORPHA:504476, frequent)
- KDM5C: intellectual developmental disorder, X-linked, syndromic, Claes-Jensen type (OMIM:300534)
- TSPOAP1: Autosomal recessive dopa-responsive dystonia (ORPHA:101150, frequent); dystonia 22, adult-onset (OMIM:620456, 1/3)
- ATXN7 (ataxin 7): Spinocerebellar ataxia type 7 (ORPHA:94147, frequent); spinocerebellar ataxia 7 (OMIM:164500)
- TSEN2: pontocerebellar hypoplasia type 2B (OMIM:612389, 1/1); Pontocerebellar hypoplasia type 2 (ORPHA:2524, occasional)
- FA2H: Autosomal recessive spastic paraplegia type 35 (ORPHA:171629, very frequent); hereditary spastic paraplegia 35 (OMIM:612319)
- KLC2: spastic paraplegia, optic atropy, and neuropathy (OMIM:609541, 2/22)
- PNPLA6: Autosomal recessive spastic paraplegia type 39 (ORPHA:139480, frequent); Boucher-Neuhauser syndrome (OMIM:215470, 2/9); hereditary spastic paraplegia 39 (OMIM:612020)
- NUP62: Familial infantile bilateral striatal necrosis (ORPHA:225154, frequent)
- SEPSECS: Pontocerebellar hypoplasia type 2 (ORPHA:2524, occasional)
- POLR3A (RNA polymerase III subunit A): Tremor-ataxia-central hypomyelination syndrome (ORPHA:447896, frequent); leukodystrophy, hypomyelinating, 7, with or without oligodontia and/or hypogonadotropic hypogonadism (OMIM:607694)
- ABCD1: Adrenomyeloneuropathy (ORPHA:139399, frequent)
- ATXN2: spinocerebellar ataxia type 2 (OMIM:183090, 1/3); Amyotrophic lateral sclerosis (ORPHA:803, frequent)
- BRAT1: neonatal-onset encephalopathy with rigidity and seizures (OMIM:614498)
- SYNE1: Autosomal recessive ataxia, Beauce type (ORPHA:88644, frequent)
- PRKN: autosomal recessive juvenile Parkinson disease 2 (OMIM:600116, 2/3)
- GFAP (glial fibrillary acidic protein): Alexander disease (OMIM:203450, 1/1); Alexander disease type II (ORPHA:363722, frequent)
- IMPDH2: Autosomal dominant dopa-responsive dystonia (ORPHA:98808, frequent)
- VCP: frontotemporal dementia and/or amyotrophic lateral sclerosis 6 (OMIM:613954, 3/9); Frontotemporal dementia with motor neuron disease (ORPHA:275872, occasional); Spastic paraplegia-Paget disease of bone syndrome (ORPHA:329475, obligate); 1 more
- AMPD2: hereditary spastic paraplegia 63 (OMIM:615686, 2/2)
- PRNP: Inherited Creutzfeldt-Jakob disease (ORPHA:282166, frequent)
- SIGMAR1: autosomal recessive distal spinal muscular atrophy 2 (OMIM:605726, 2/3)
- NUP54: Familial infantile bilateral striatal necrosis (ORPHA:225154, frequent)
- MTRFR: hereditary spastic paraplegia 55 (OMIM:615035, 1/2); Autosomal recessive spastic paraplegia type 55 (ORPHA:320375, frequent)
- SOD1: spastic tetraplegia and axial hypotonia, progressive (OMIM:618598, 2/2); Amyotrophic lateral sclerosis (ORPHA:803, frequent)
- ATXN10: spinocerebellar ataxia type 10 (OMIM:603516, 1/2); Spinocerebellar ataxia type 10 (ORPHA:98761, occasional)
- ITPR1: spinocerebellar ataxia type 15/16 (OMIM:606658, 1/9)
- HMBS: ENCEPHALOPATHY, PORPHYRIA-RELATED (OMIM:620704, 1/1)
- KIF1C: Autosomal spastic paraplegia type 58 (ORPHA:397946, frequent); spastic ataxia 2 (OMIM:611302, 1/7)
- AP4E1: hereditary spastic paraplegia 51 (OMIM:613744, 4/5); Severe intellectual disability and progressive spastic paraplegia (ORPHA:280763, frequent)

Phenotype: Babinski sign
Upturning of the big toe (and sometimes fanning of the other toes) in response to stimulation of the sole of the foot. If the Babinski sign is present it can indicate damage to the corticospinal tract.
Identifier: HP:0003487
Synonyms: Extensor plantar reflexes; Extensor plantar response; Extensor plantar responses; Positive Babinski sign
Parent terms: is a Abnormal pyramidal sign; is a Abnormal superficial reflex
